Organism: Homo sapiens
Source: Harmonizome dataset DisGeNET Gene-Disease Associations
Set type: disease
Association: gene-disease associations curated from genetic association studies
Measurement: genetic association by data aggregation from genome-wide association and other genetic association studies

Genes (8):
- CCL2 (C-C motif chemokine ligand 2)
- CRP (C-reactive protein)
- CFH (complement factor H)
- EFEMP1 (EGF-like fibulin extracellular matrix protein 1)
- CX3CR1 (C-X3-C motif chemokine receptor 1)
- AMD1 (adenosylmethionine decarboxylase 1)
- ARMS2 (age-related maculopathy susceptibility 2)
- HTRA1 (HtrA serine peptidase 1)

Set: Retinal Drusen
OMIM mapping confirmed by DO. [SN]. (Human Disease Ontology, DOID_2569)
Link: https://www.disgenet.org/browser/0/1/0/C0035312
